# polydactyly of a biphalangeal thumb

Organism: Homo sapiens
Source: GenCC gene-disease validity submissions

Genes (1):
- GLI1 (GLI family zinc finger 1): limited (autosomal recessive, Ambry Genetics); supportive (autosomal dominant, Orphanet) PMID:30620395; strong (autosomal recessive, PanelApp Australia) PMID:30620395 PMID:31549748

Identifier: MONDO:0008269
